sideroblastic anemia 1
Xenopus tropicalis, Alliance of Genome Resources disease annotations

A sideoblastic anemia that is characterized by the presence of microcytic hypochromic anemia and iron overload, and has material basis in X-linked inheritance of mutation in the ALAS2 gene that enocdes aminolevulinic acid synthase that catalyzes the first step in heme production.

Identifier: DOID:0060063
Synonyms: ANH1; congenital sideroblastic anaemia; Erythroid 5-Aminolevulinate Synthase Deficiency; Hereditary Iron-Loading Anemia; hereditary sideroblastic anemia; sex-linked hypochromic sideroblastic anemia
Parent terms: is a hypochromic microcytic anemia; is a X-linked recessive disease; is a sideroblastic anemia
Evidence codes: IEA electronic annotation

Associated genes (1):
- alas2 (5'-aminolevulinate synthase 2): implicated via orthology, IEA based on ALAS2 (Hsa)
